# abnormal neural tube closure

Organism: Mus musculus (genes given as human orthologs)
Source: Harmonizome dataset MPO Gene-Phenotype Associations
Set type: phenotype
Association: gene-phenotype associations from phenotyping studies of knockout mice
Measurement: association by various assays depending on phenotype

any anomaly in the last step in the formation of the neural tube, where the paired neural folds are brought together and fuse at the dorsal midline (Mammalian Phenotype Ontology, MP_0003720)

Genes (243):
ABI1, ADNP, AGO2, ALDH1A2, ALKBH1, ALX1, ALX3, AMBRA1, AMT, APAF1, ARHGAP35, ARID1A, ARL13B, ATMIN, ATP2C1, AXIN1, AXIN2, BCL10, BMP2, BRCA1, BRCA2, BRD1, BRD2, CALR, CASP9,
CCDC160, CCNF, CECR2, CELSR1, CFL1, CHTOP, CITED2, COQ7, CRB2, CREBBP, CSK, CSNK2A1, CYFIP1, CYP26A1, DACT1, DDX11, DEAF1, DLC1, DLX5, DLX6, DNMT1, DNMT3B, DNMT3L, DVL2, DYNC2LI1,
EFNA5, EHMT1, EHMT2, ELP1, ENPP2, EP300, EPCAM, ERF, F2R, FBXL5, FBXW7, FDFT1, FEN1, FGF8, FGFR1, FKBP1A, FKBP8, FLRT3, FOLR1, FOXB1, FOXC2, FOXP4, FREM2, FUZ, FZD3,
GATAD2A, GCM2, GLI2, GLI3, GLMN, GLRX3, GPR161, GRHL2, GRHL3, GRIP1, HES1, HGS, HIF1A, HIRA, HOXA1, HUS1, IFT122, IFT140, IFT172, IFT38, IFT57, IFT88, IPMK, ITGB1, ITPK1,
JARID2, KAT2A, KDM2B, KDM6A, KDM8, KIF3A, KIF3B, KITLG, KMT2B, LAMA5, LAMC1, LARP7, LASP1, LIAS, LMO4, LMX1A, LRP2, LRP6, LUZP1, MAP3K4, MAP3K7, MARCKS, MARCKSL1, MBD4, MDFI,
MDM4, MED12, MED24, MED31, MEN1, MESP1, MESP2, MGAT1, MKS1, MSGN1, MTHFD1, MTHFD1L, MTTP, MYC, NAT1, NCKAP1, NOG, NR6A1, NUMB, OTX2, OVOL2, PAK2, PALLD, PATZ1, PAX2,
PAX3, PDGFC, PDGFRA, PHACTR4, PIP5K1C, PKD1, PLAGL1, PLPP3, PLXNB2, PNPLA6, POR, PRRX1, PTCH1, PTEN, PTK7, PTPN11, PTPN9, QKI, RAB23, RAD9B, RAPGEF2, RAX, RBM12, RC3H1, RERE,
RGMA, RPL38, RTEL1, RYBP, SALL2, SALL4, SCRIB, SCUBE1, SEC24B, SERPINH1, SESTD1, SETD2, SHB, SHROOM3, SKI, SLC25A19, SLC31A1, SLC40A1, SMAD5, SNX13, SP2, SP8, SPINT2, SPTAN1, SRD5A3,
SS18, STIL, STK11, STRAP, SUFU, SUZ12, TBXT, TCOF1, TCTN2, TENM4, TERC, TFAP2A, TFB1M, TGFB1, TGFB2, TMED2, TMEM67, TRAF4, TRIM28, TRIM71, TRPM6, TSC1, TSC2, TULP3, TWIST1,
TXN2, UHRF1, UNC5B, USP9X, VANGL2, VCL, WNT3A, XIST, XRCC2, YBX1, ZEB1, ZEB2, ZFP36L1, ZIC2, ZIC3, ZIC5, ZNF148, ZNRF3

Link: http://www.informatics.jax.org/searches/Phat.cgi?id=MP:0003720
